GO term: phosphogluconate dehydrogenase (decarboxylating) activity
Species: Candida albicans SC5314
Database: Gene Ontology annotations
Description: Catalysis of the reaction: 6-phospho-D-gluconate + NADP+ = D-ribulose 5-phosphate + CO2 + NADPH + H+.
Identifier: GO:0004616
Parent terms: is a oxidoreductase activity, acting on the CH-OH group of donors, NAD or NADP as acceptor
Aspect: molecular function
Evidence codes: IBA biological aspect of ancestor

Genes annotated directly (1):
- GND1 (phosphogluconate dehydrogenase (decarboxylating)): enables, IBA
